Organism: Homo sapiens
Source: Enrichr library Tabula Sapiens
Set type: marker genes of a cell type
Resource: https://tabula-sapiens-portal.ds.czbiohub.org/

Genes (100):
RPL28, MT-CO1, RPL35, RPSA, RPL27A, RPL6, RPS29, RPL30, AREG, RPS3, RPS15A, RPL21, NACA, MT-ND5, SRGN, ZFP36L2, RPS11, RPL18A, HLA-E, RPL11, MT-ND3, TPT1, H3-3B, RPS4X, RPS18,
RPS7, RPL39, RPS25, RPL41, PTMA, RPL32, ZFP36, RPL36, RPL19, RPL12, RPS5, RPL29, RPS24, FTH1, RPL9, RPS9, CCL4, RACK1, MT-CO2, RPS28, RPL15, RPS19, TXNIP, RPS3A, RPL35A,
FTL, RPS26, MT-ND2, RPL10A, DUSP2, RPL8, RPS16, MT-ND4, RPLP2, RPS15, RPL34, B2M, RPL3, RPL37A, RPLP1, RPS27, RPS6, MT-CO3, RPS21, FAU, CXCR4, MT-CYB, RPL5, TMSB10, EEF1A1,
RPL18, RPS20, RPS14, RPL37, RPS13, HLA-A, CCL5, RPL26, UBA52, DDX5, RPS27A, JUND, RPS8, RPL7A, HLA-B, RPS2, MT-ATP6, RPS10, BTG1, EIF1, RPL23A, TMSB4X, RPL13A, RPL14, RPS23

Set: Spleen-mature Nk T Cell
